Organism: Homo sapiens
Source: Harmonizome dataset COSMIC Cell Line Gene Mutation Profiles
Set type: cell line
Association: gene-cell line associations by mutation of gene in cell line
Measurement: gene mutation by data aggregation

Genes (481):
SIGLEC16, ABI1, REG4, RHPN2, OBSCN, VPS18, THADA, SLC27A2, UBR2, MLXIP, KLKB1, KMT2D, ADAMTS1, CCR6, DNAJB5, SYNJ2, MX1, KIF9, EIF4EBP3, DDX43, PLEKHG4, ZNF285, ABCD4, CHRM4, CLIP1,
FBXO17, TENT4B, CAPN2, THBS3, MNAT1, BCL2, GRIN3A, NTF4, CORO1A, OR4A15, ZNF354B, MAPK3, TENM2, HIGD1A, ZNF287, DGKQ, GFPT2, TNRC6A, NUP43, PCDHGB7, EPHA4, IPO4, DTNB, OR52H1, TREML4,
MICALL2, MSH3, MPI, KCTD19, TRPC4, AIDA, MARCHF4, CYTH1, SIGLEC10, H2AC14, RNF126, DNAI4, MAP3K21, CPT1C, USH2A, COL4A5, MED12L, PDE1A, TAS2R38, MARK3, SCG3, USP36, OR4A47, DMXL1, PTMA,
MUC5B, DISP2, CCNJL, SPATA31F1, RBM14, ZNF585A, LILRA6, KHDRBS2, INTS1, TGM5, GEMIN4, RNF212, ZFP64, LLGL2, CCNG1, LCE1D, SIGLEC12, SLFN12L, STOX1, GJB6, MAP1B, TNIP3, MBOAT2, H3-3B, ZNF367,
SETD2, CD1A, HRC, ANKRD36C, SYNPO2, KIF1B, VN2R1P, BTC, ARAP2, PNLIPRP1, HEATR5B, SRGAP1, MAGED1, AKT1S1, GRIA4, MICU3, MYH8, POPDC2, KIF14, E4F1, POLR2B, ZKSCAN4, ADAMTSL1, RGPD8, OR10Z1,
DNAH11, SLC9A9, NTSR1, PDPR, STK10, ERC2, OR2W3, VEPH1, ADSS1, RNF14, CEP85L, POU5F2, KIF20B, PAX1, HFM1, TBC1D10C, ZNF525, OR1E1, MYH6, GZMB, ATP2B1, APPL1, FUCA2, TRIM5, EXOC6,
SDR42E1, PITX1, AGAP6, KCNIP1, MUC6, OR10A3, MCOLN3, RUNX3, HDDC2, SPNS1, SMG1, COMMD4, MAGEE2, NUP210, RICTOR, UNC13C, VPS13B, BBOX1, CCDC136, KMT2C, CREB1, LRP2BP, SLC46A2, IL36R, PRP4K,
RXRG, TARS2, SLC5A4, CLEC4A, OTOF, IL4I1, AKAP10, NXPE4, ALDH1L2, ABCA12, CYP26B1, PAFAH2, DGKZ, MC5R, SRSF4, NOL8, IGF2BP2, DSG4, DDX27, KLHDC8B, IP6K3, SFRP2, DNLZ, KRTAP4-4, CD163L1,
FCRL5, PTK2, MAST4, SRSF11, GALNT6, CAMK4, LAMA1, ANKHD1-EIF4EBP3, ANTXR1, ZMYM5, SYNE1, MUC5AC, NCAPD3, MAP1S, STX2, IFNA5, PARP16, CEP89, SCN3A, PRDM15, SLC5A8, TNFRSF13B, ZNF639, TRAIP, HTR1A,
STIL, TACR3, SPC25, SND1, SNTG2, ZKSCAN2, SRD5A1, PHACTR1, SLC24A2, HELZ2, SEC16A, RP1, DENND3, OR7G1, FAM111A, PCDHAC1, DNAJC30, MMP20, SOS2, ANKRD11, KIAA1671, ZNF608, BCL11A, PLPPR1, ABCA13,
C7, ACSM2A, CLEC17A, CACNA1E, CEP290, MBD1, PTPRM, MCM3AP, LRP1, UVRAG, ZNF184, AHSA1, ZNF23, ADNP, TRAF6, RIMS2, SLITRK2, PCLO, SLC40A1, OR6B1, CCNF, SLFN13, DDX60, WWC3, SIM1,
B4GALNT4, CEP350, MUSK, BBS4, POLE4, ZNF222, COX6A1P2, PPP1R8, SLC22A2, ARFGAP3, NKIRAS1, PLSCR1, SLC44A2, IGLL5, SCN7A, CD53, PNN, NSD1, ADGRA1, ZNF638, CYB5R4, ARHGAP42, OR51D1, CACNA1S, PLEKHA6,
ZNF697, REEP1, UBE2M, MYO18A, NVL, LRRC8B, SARS2, EPHA7, HIP1R, WASHC5, H2BC11, PTDSS1, YES1, UNC5B, DNAJC7, APOE, EXT2, ESRRA, PARP15, MTERF2, CPQ, NR5A1, KRT8P11, GZF1, FRMD4A,
ADAM17, SLCO5A1, EPHA8, NOD2, SEC23IP, KLHDC3, STEAP4, IQCN, NSUN7, NUP93, THPO, GCN1, FAHD2A, PLCB2, TP63, AHNAK, VIM, MUC16, INPP4B, SLC2A14, PRR12, ZNF274, GPX5, ETV3, CKAP2,
CACNA1H, CR2, H2AC1, SLC34A2, DAO, SI, SYNJ1, CELSR1, SLC13A4, FLG, MCM4, PTPN12, TMEM132E, PPP2R5C, VEZF1, ITGA11, CHD8, ZNF875, VWA5A, AFF3, PID1, NUP160, DISP3, GBA1LP, ADAMTS6,
FAT1, MUC17, BRAF, CLEC4M, MUC3B, DAAM1, STARD9, LRRC8E, STAT4, TDRD1, ZNF442, TNR, PRAME, TBC1D17, PCDHA12, FBXO39, CYBB, SCN1A, PANX2, EPB41L4A, CEP250, MIB1, MUC3A, MROH2B, TRIML2,
HBS1L, UTP4, RNF157, WDR26, CD93, AMBRA1, KDM5A, GUCY2C, EML2, CPAMD8, GKN1, TLN2, PIGC, ATP10D, CALHM4, ZNF180, SMTNL1, BPTF, TTC28, PREX1, TPSAB1, HKDC1, SDSL, POM121, THSD7B,
PXDN, INSR, CANT1, HERC6, MAGEC1, RRP1B, MYL6B, RAD23B, HK2, TP53BP2, ABCB4, ABLIM2, LRP1B, COL6A6, ADAD1, CLCA4, MAP2K4, ACSL1, SMC2, YTHDC1, NFE2L2, PLA2G4E, RAB38, SLC24A5, CDC50A,
PARP9, TTN, MYO18B, YEATS4, NUP205, CBLN2, PPME1, RTL5, MAU2, DST, FOLH1, CCDC74A, TIE1, NPHP4, COL4A1, TRMT44, FERMT2, NSD2, AFAP1, CDH26, NPAS1, PLA2R1, SRL, NEDD1, LRBA,
ACSS1, IFT22, KDM4B, PELP1, ZNF214, MFSD11

Gene set: JVM-3
disease: leukemia, chronic, B cell (Cell Line Ontology, CLO_0007048)
